regulation of interleukin-1-mediated signaling pathway
Sus scrofa, Gene Ontology annotations

Any process that modulates the frequency, rate or extent of interleukin-1-mediated signaling pathway.

Identifier: GO:2000659
Synonyms: regulation of IL-1-mediated signaling pathway; regulation of interleukin-1-mediated signalling pathway
Parent terms: is a regulation of cytokine-mediated signaling pathway
Regulates: regulates interleukin-1-mediated signaling pathway
Child terms with annotated genes: negative regulation of interleukin-1-mediated signaling pathway (4)
Aspect: biological process
Evidence codes: IEA electronic annotation

Genes annotated directly (1):
- VRK2 (VRK serine/threonine kinase 2): involved in, IEA

Further genes annotated to more specific terms (4):
IL1RN, OTUD4, SIGIRR, TAX1BP1
